Organism: Danio rerio
Source: ZFIN single-gene phenotypes, by affected structure or process
Aspect: zebrafish anatomy

Genes whose perturbation gives this phenotype (6):
- chm (CHM Rab escort protein): (decreased amount) chm<rk10/rk10> (TL) ZDB-PUB-170224-2
- tp63 (tumor protein p63): (decreased amount) AB + MO6-tp63 ZDB-PUB-151204-9; (decreased thickness) AB + MO6-tp63 ZDB-PUB-151204-9
- shha (sonic hedgehog signaling molecule a): (epithelial cell differentiation disrupted) shha<tbx392/tbx392> ZDB-PUB-030312-8; (disorganized) shha<tbx392/tbx392> ZDB-PUB-030312-8
- fgf10a (fibroblast growth factor 10a): (decreased size) fgf10a<tbvbo/tbvbo> ZDB-PUB-110921-30
- gli2a (GLI family zinc finger 2a): (disorganized) gli2a<ty119/ty119> ZDB-PUB-030312-8; (epithelial cell differentiation disrupted) gli2a<ty119/ty119> ZDB-PUB-030312-8
- nfe2 (nuclear factor, erythroid 2): (mucus secreting cell decreased amount) WT + MO1-nfe2 ZDB-PUB-131216-1; (mucus secreting cell decreased amount) WT + MO2-nfe2 ZDB-PUB-131216-1

Phenotype: esophageal epithelium
Simple columnar epithelium that lines the esophagus.
Identifier: ZFA:0001499
Parent terms: is a anatomical entity; is a simple columnar epithelium; part of esophagus; part of gut epithelium
